pigment cell development
Danio rerio, Gene Ontology annotations

The process whose specific outcome is the progression of a pigment cell over time, from its formation to the mature structure. Cell development does not include the steps involved in committing a cell to a pigment cell fate.

Identifier: GO:0070285
Parent terms: is a cell development; part of pigment cell differentiation
Aspect: biological process
Evidence codes: IGI genetic interaction; IMP mutant phenotype

Genes annotated directly (6):
- ric8b (RIC8 guanine nucleotide exchange factor B): acts upstream of or within, IMP PMID:18065431
- ovol1a (ovo-like zinc finger 1a): acts upstream of or within, IGI with ZFIN:ZDB-GENO-100728-4, ZFIN:ZDB-MRPHLNO-100622-4 PMID:20463035; IMP PMID:20463035
- cdh2 (cadherin 2, type 1, N-cadherin (neuronal)): acts upstream of or within, IGI with ZFIN:ZDB-GENO-100728-4, ZFIN:ZDB-MRPHLNO-100622-4 PMID:20463035
- ece2b (endothelin converting enzyme 2b): acts upstream of or within, IMP PMID:24857848
- ltk (leukocyte receptor tyrosine kinase): acts upstream of or within, IMP PMID:26801003 | involved in, IMP PMID:18369445
- edn3b (endothelin 3b): acts upstream of or within, IMP PMID:24857848
